Organism: Caenorhabditis elegans
Source: Gene Ontology annotations
Aspect: molecular function
Evidence codes: IEA electronic annotation

Genes annotated directly: enables, IEA (5):
poml-2 mec-6 poml-1 poml-4 poml-3

GO term: arylesterase activity
Catalysis of the reaction: a phenyl acetate + H2O = a phenol + acetate.
Identifier: GO:0004064
Parent terms: is a carboxylic ester hydrolase activity
